# response to hydrogen peroxide

Organism: Gallus gallus
Source: Gene Ontology annotations
Aspect: biological process
Evidence codes: IBA biological aspect of ancestor; IEA electronic annotation; ISS sequence or structural similarity

Any process that results in a change in state or activity of a cell or an organism (in terms of movement, secretion, enzyme production, gene expression, etc.) as a result of a hydrogen peroxide (H2O2) stimulus.

Genes annotated directly (6):
- ADAM9 (ADAM metallopeptidase domain 9): involved in, IEA
- CAT (catalase): involved in, IBA
- GPX1 (glutathione peroxidase 1): involved in, IBA; IEA
- PARK7 (Parkinsonism associated deglycase): involved in, ISS
- PRDX3 (peroxiredoxin 3): involved in, IEA
- SIRT1 (sirtuin 1): involved in, IEA

Further genes annotated to more specific terms (21):
PPEF2, A0A8V0YWF9, PPIF, TRPA1, OSER1, NFE2L2, NET1, MAPK13, RELA, ECT2, SYK, FABP1, MAP3K5, SETX, AQP1, TNFAIP3, ABL1, TRPM2, ANKZF1, CYP1B1, PLEKHA1

Identifier: GO:0042542
Parent terms: is a response to reactive oxygen species
Child terms with annotated genes: detoxification of hydrogen peroxide (2); cellular response to hydrogen peroxide (24)
